Organism: Homo sapiens
Source: GTRD 20.06 (part 1 of 6)
Method: at least one ChIP-seq meta-cluster of the factor in the promoter, -1000 to +100 bp from the transcription start site

Bound genes (16276):
5S_rRNA, 7SK, A2M, A2M-AS1, AAAS, AADAT, AAK1, AAMDC, AAMP, AANAT, AAR2, AARD, AARS1, AARS2, AASDH, AASDHPPT, AASS, AATBC, AATF, ABCA1, ABCA10, ABCA17P, ABCA2, ABCA4, ABCA5,
ABCA6, ABCA8, ABCA9, ABCB6, ABCB8, ABCB9, ABCC1, ABCC10, ABCC13, ABCC3, ABCC4, ABCC5, ABCC9, ABCD1, ABCD2, ABCD4, ABCF1, ABCF3, ABCG1, ABCG2, ABHD1, ABHD11, ABHD12, ABHD14A, ABHD14A-ACY1,
ABHD14B, ABHD15, ABHD16A, ABHD17A, ABHD17C, ABHD18, ABHD2, ABHD3, ABHD4, ABHD5, ABHD6, ABHD8, ABI1, ABI2, ABI3, ABI3BP, ABL2, ABLIM1, ABLIM2, ABLIM3, ABR, ABRACL, ABRAXAS1, ABRAXAS2, ABT1,
ABTB1, ABTB2, ABTB3, AC001226.1, AC002091.1, AC002101.1, AC002128.1, AC002310.2, AC002368.1, AC002401.4, AC002456.1, AC002470.1, AC002480.1, AC002553.1, AC002553.2, AC003685.1, AC003965.2, AC003986.1, AC003991.1, AC004069.1, AC004147.3, AC004156.1, AC004160.1, AC004241.3, AC004522.3,
AC004528.2, AC004542.1, AC004597.1, AC004637.1, AC004771.3, AC004771.4, AC004803.1, AC004825.2, AC004839.2, AC004854.2, AC004870.2, AC004895.1, AC004908.2, AC004917.1, AC004946.2, AC005013.1, AC005034.3, AC005096.1, AC005162.2, AC005224.1, AC005244.2, AC005277.1, AC005306.1, AC005324.5, AC005329.2,
AC005332.1, AC005332.2, AC005342.1, AC005342.2, AC005523.1, AC005540.1, AC005606.1, AC005614.1, AC005696.1, AC005703.1, AC005736.2, AC005740.4, AC005759.1, AC005779.1, AC005779.2, AC005785.1, AC005786.2, AC005845.1, AC005912.2, AC005920.1, AC006027.1, AC006111.1, AC006449.6, AC006483.2, AC006511.4,
AC006581.1, AC007029.1, AC007100.1, AC007106.1, AC007193.1, AC007250.1, AC007375.3, AC007384.1, AC007389.5, AC007405.3, AC007463.1, AC007493.2, AC007496.1, AC007556.1, AC007563.2, AC007601.2, AC007631.1, AC007655.1, AC007656.2, AC007663.3, AC007686.3, AC007834.1, AC007881.2, AC007881.3, AC007938.1,
AC007950.2, AC008063.2, AC008073.1, AC008080.3, AC008083.3, AC008115.1, AC008149.1, AC008164.1, AC008250.1, AC008277.1, AC008429.3, AC008443.4, AC008494.3, AC008522.1, AC008543.5, AC008608.2, AC008622.2, AC008667.1, AC008676.1, AC008708.1, AC008734.2, AC008738.1, AC008750.5, AC008763.1, AC008764.6,
AC008764.7, AC008875.1, AC008878.3, AC008897.2, AC008991.1, AC009063.1, AC009086.2, AC009093.4, AC009097.3, AC009120.2, AC009126.1, AC009127.1, AC009133.2, AC009133.4, AC009166.1, AC009309.1, AC009320.1, AC009403.2, AC009487.1, AC009487.3, AC009495.3, AC009511.2, AC009570.1, AC009630.2, AC009806.1,
AC009812.1, AC009831.1, AC009950.1, AC009961.1, AC009988.1, AC010198.1, AC010201.1, AC010271.2, AC010273.2, AC010280.3, AC010319.3, AC010327.5, AC010333.3, AC010336.1, AC010336.3, AC010422.2, AC010542.4, AC010632.1, AC010654.1, AC010735.2, AC010761.2, AC010761.6, AC010894.3, AC010913.1, AC010980.1,
AC010997.3, AC011257.1, AC011374.1, AC011445.1, AC011445.2, AC011450.1, AC011455.1, AC011462.4, AC011498.1, AC011498.3, AC011509.2, AC011595.2, AC011611.2, AC011632.2, AC011726.2, AC011747.2, AC011824.1, AC011978.2, AC012065.1, AC012150.1, AC012313.7, AC012313.9, AC012358.3, AC012366.1, AC012404.2,
AC012456.2, AC012485.1, AC012508.2, AC012615.1, AC012676.3, AC013394.1, AC013437.1, AC013565.3, AC013726.1, AC013731.1, AC015712.1, AC015712.7, AC015726.1, AC015726.2, AC015795.1, AC015802.4, AC015813.1, AC015813.4, AC015849.2, AC015853.1, AC015911.2, AC015911.3, AC016027.1, AC016257.1, AC016405.1,
AC016405.2, AC016526.4, AC016687.2, AC016735.1, AC016738.1, AC016745.2, AC016747.3, AC016773.1, AC016831.1, AC016876.3, AC016907.2, AC017002.1, AC017083.1, AC017100.1, AC017104.1, AC018442.2, AC018541.1, AC018553.2, AC018653.1, AC018653.3, AC018761.4, AC018878.1, AC018904.2, AC018926.2, AC019186.1,
AC019197.1, AC019209.2, AC019254.1, AC019254.2, AC020558.1, AC020611.2, AC020718.1, AC020765.2, AC020910.5, AC020913.1, AC020922.3, AC020978.4, AC020978.5, AC021016.3, AC021087.4, AC021188.1, AC021594.2, AC021739.2, AC022001.2, AC022007.1, AC022098.2, AC022098.4, AC022113.1, AC022146.2, AC022150.1,
AC022154.1, AC022182.1, AC022201.1, AC022364.1, AC022367.1, AC022382.1, AC022447.6, AC022469.2, AC022509.3, AC022509.4, AC022706.1, AC022726.1, AC022726.2, AC022784.3, AC022960.2, AC023034.2, AC023158.1, AC023389.1, AC023421.2, AC023511.1, AC023790.2, AC023825.2, AC024267.6, AC024575.1, AC025031.4,
AC025048.1, AC025259.1, AC025370.1, AC025580.3, AC025766.1, AC025822.2, AC025871.2, AC026124.2, AC026191.1, AC026316.2, AC026347.1, AC026726.1, AC026740.1, AC026765.2, AC026770.1, AC026803.2, AC026950.2, AC027031.2, AC027117.1, AC027243.1, AC027243.2, AC027307.1, AC027335.1, AC027458.1, AC027644.3,
AC027682.3, AC027682.6, AC034102.3, AC034102.6, AC035139.1, AC040169.3, AC040914.1, AC044802.2, AC044849.1, AC048383.1, AC051619.6, AC051619.7, AC051619.8, AC051649.1, AC055716.3, AC055811.3, AC063977.6, AC064805.1, AC064807.3, AC064836.3, AC067750.1, AC067817.2, AC067930.3, AC068189.1, AC068205.1,
AC068205.2, AC068418.2, AC068473.5, AC068580.1, AC068724.1, AC068790.6, AC068987.2, AC069061.2, AC069079.1, AC069185.1, AC069209.1, AC069213.1, AC069234.1, AC073046.1, AC073050.1, AC073094.1, AC073263.2, AC073283.2, AC073314.1, AC073359.2, AC073389.1, AC073508.3, AC073530.1, AC073610.2, AC073878.2,
AC073896.4, AC073957.1, AC074044.1, AC074050.2, AC074135.2, AC074138.1, AC074286.1, AC074327.1, AC078802.1, AC078846.1, AC078850.2, AC078852.2, AC078929.1, AC079171.1, AC079174.1, AC079305.1, AC079305.3, AC079313.2, AC079336.1, AC079385.3, AC079447.1, AC079610.1, AC079684.1, AC079790.1, AC080013.3,
AC080078.1, AC083843.2, AC083880.1, AC084018.2, AC084030.1, AC084036.1, AC084116.1, AC084125.3, AC084398.2, AC084782.1, AC084809.1, AC084864.1, AC084871.1, AC087239.1, AC087276.2, AC087280.2, AC087289.2, AC087292.1, AC087318.1, AC087500.2, AC087521.3, AC087623.3, AC087741.2, AC087742.1, AC087749.2,
AC087752.3, AC090044.1, AC090360.1, AC090409.1, AC090559.2, AC090572.3, AC090607.5, AC090617.1, AC090630.1, AC090826.2, AC090844.2, AC090912.1, AC090912.3, AC090948.1, AC090948.2, AC091045.1, AC091133.3, AC091271.1, AC091489.1, AC091544.7, AC091588.1, AC091769.2, AC091814.1, AC091820.2, AC091962.1,
AC091979.2, AC091987.1, AC092068.1, AC092117.1, AC092119.3, AC092120.1, AC092138.1, AC092143.2, AC092159.3, AC092279.1, AC092295.1, AC092431.1, AC092620.1, AC092675.1, AC092720.1, AC092747.1, AC092807.3, AC092944.1, AC092966.1, AC093010.2, AC093152.1, AC093249.2, AC093281.2, AC093503.1, AC093503.2,
AC093512.1, AC093620.1, AC093677.2, AC093702.1, AC093821.1, AC093843.1, AC093865.1, AC093904.4, AC093916.1, AC095050.1, AC095057.2, AC096536.2, AC096669.1, AC096736.1, AC096745.2, AC096920.1, AC096996.2, AC097372.1, AC097461.1, AC097478.1, AC097478.3, AC097535.1, AC097639.1, AC097641.2, AC098934.4,
AC099063.1, AC099343.2, AC099508.1, AC099524.1, AC099541.1, AC099552.3, AC099554.1, AC099681.2, AC099788.1, AC100778.3, AC100791.2, AC100791.3, AC100793.2, AC100830.2, AC100835.1, AC100861.2, AC103724.3, AC103740.2, AC103952.1, AC104123.1, AC104187.1, AC104365.3, AC104417.2, AC104461.1, AC104472.1,
AC104564.2, AC104564.4, AC104662.2, AC104695.4, AC104785.1, AC104961.1, AC104982.2, AC105137.2, AC105275.1, AC105393.1, AC105393.2, AC105935.1, AC106028.2, AC106053.1, AC106795.3, AC106820.4, AC106874.1, AC106900.1, AC108102.1, AC108134.2, AC108134.3, AC108449.3, AC108863.2, AC109449.1, AC109464.1,
AC110285.5, AC110285.6, AC110769.2, AC111170.1, AC111198.1, AC112219.2, AC112236.2, AC112493.1, AC112721.2, AC112907.3, AC113391.2, AC113398.2, AC114271.1, AC114489.1, AC114730.1, AC114741.1, AC114781.2, AC114808.1, AC114939.1, AC114956.1, AC114956.3, AC115522.1, AC116036.2, AC116351.2, AC116366.1,
AC117383.1, AC117394.2, AC117498.1, AC118553.1, AC118754.2, AC119396.1, AC120024.1, AC120498.9, AC121338.1, AC121338.2, AC121757.1, AC121761.2, AC123595.2, AC124067.2, AC124067.4, AC124283.1, AC125494.1, AC126121.2, AC126696.1, AC126763.1, AC127002.2, AC127024.2, AC127496.5, AC127521.1, AC127537.1,
AC128687.2, AC128709.1, AC129492.2, AC130343.2, AC131254.2, AC131902.1, AC132872.1, AC132872.2, AC133065.1, AC133540.1, AC133550.3, AC133865.1, AC133919.1, AC133961.1, AC134043.2, AC134312.6, AC134349.1, AC134682.1, AC135048.3, AC135050.1, AC135050.5, AC135371.1, AC135782.3, AC136424.2, AC136475.4,
AC136475.9, AC137579.1, AC137630.3, AC138207.4, AC138466.1, AC138932.5, AC138956.2, AC139100.1, AC139530.1, AC139768.1, AC142472.1, AC145207.1, AC145207.7, AC145285.3, AC145285.6, AC145423.3, AC147067.1, AC147651.3, AC211433.2, AC233280.1, AC233992.3, AC239799.1, AC242426.2, AC242426.3, AC243585.1,
AC243585.2, AC243829.1, AC243960.1, AC243960.3, AC245014.3, AC245052.1, AC245088.2, AC245519.2, AC246787.2, AC254629.1, AC254633.1, ACAA1, ACAA2, ACACA, ACAD10, ACAD11, ACAD9, ACADL, ACADM, ACADS, ACADSB, ACADVL, ACAN, ACAP1, ACAP2,
ACAP3, ACAT1, ACAT2, ACBD4, ACBD5, ACBD7, ACCS, ACD, ACE, ACER2, ACHE, ACIN1, ACKR2, ACLY, ACO1, ACOT11, ACOT12, ACOT13, ACOT7, ACOT8, ACOT9, ACOX3, ACOXL, ACP1, ACP2,
ACP3, ACP5, ACRBP, ACSBG1, ACSF2, ACSF3, ACSL1, ACSL3, ACSL6, ACSM3, ACSS1, ACSS2, ACTA1, ACTA2, ACTA2-AS1, ACTB, ACTG1, ACTL6A, ACTMAP, ACTN1, ACTN3, ACTN4, ACTR1A, ACTR1AP1, ACTR2,
ACTR3, ACTR6, ACTR8, ACVR1, ACVR1B, ACVR1C, ACVR2A, ACVR2B, ACYP2, ADA2, ADAD1, ADAM10, ADAM12, ADAM15, ADAM17, ADAM19, ADAM22, ADAM28, ADAM9, ADAMTS1, ADAMTS10, ADAMTS14, ADAMTS15, ADAMTS18, ADAMTS19,
ADAMTS2, ADAMTS3, ADAMTS6, ADAMTS7, ADAMTS7P1, ADAMTS7P4, ADAMTSL1, ADAMTSL4, ADAMTSL5, ADAP1, ADAP2, ADARB1, ADARB2, ADARB2-AS1, ADAT1, ADAT2, ADCK1, ADCK5, ADCY1, ADCY10, ADCY2, ADCY3, ADCY4, ADCY5, ADCY6,
ADCY6-DT, ADCY7, ADCY8, ADCY9, ADCYAP1, ADD1, ADD2, ADD3, ADGB, ADGB-DT, ADGRA2, ADGRA3P1, ADGRB1, ADGRB2, ADGRB3, ADGRD1, ADGRD2, ADGRE2, ADGRE3, ADGRE5, ADGRF3, ADGRF4, ADGRG1, ADGRG3, ADGRG5,
ADGRG7, ADGRL1, ADGRL1-AS1, ADGRV1, ADH5, ADH7, ADHFE1, ADIPOR1, ADIPOR2, ADISSP, ADM, ADM2, ADM5, ADNP, ADNP2, ADO, ADORA1, ADORA2A, ADORA3, ADPGK, ADPGK-AS1, ADPRH, ADPRM, ADPRS, ADRA1A,
ADRA1B, ADRA1D, ADRA2A, ADRA2C, ADRM1, ADSL, ADSS1, ADTRP, AEBP1, AEBP2, AF001550.1, AF067845.5, AF107885.2, AF111167.1, AF124730.1, AF127936.1, AF129408.1, AF181450.1, AF212831.1, AF213884.3, AF241725.1, AFAP1, AFAP1L1, AFDN, AFF1,
AFF2, AFF3, AFF4, AFF4-DT, AFG1L, AFG2A, AFG2B, AFG3L1P, AFG3L2, AFMID, AGA-DT, AGAP1, AGAP2, AGAP3, AGBL5, AGBL5-AS1, AGFG1, AGFG2, AGK, AGK-DT, AGL, AGO1, AGO2, AGO3, AGPAT1,
AGPAT2, AGPAT3, AGPAT5, AGPS, AGPS-DT, AGRN, AGT, AGTPBP1, AHCTF1, AHCY, AHDC1, AHI1, AHI1-DT, AHNAK, AHRR, AHSA1, AHSA2P, AIDA, AIF1, AIF1L, AIFM1, AIFM3, AIG1, AIM2, AIMP2,
AIRIM, AIRN, AJ003147.2, AJUBA, AK1, AK2, AK3, AK4, AK5, AK6, AK7, AK8, AK9, AKAIN1, AKAP10, AKAP11, AKAP13, AKAP17A, AKAP19, AKAP2, AKAP3, AKAP5, AKAP6, AKAP7, AKAP8,
AKAP8L, AKAP9, AKIP1, AKIRIN1, AKIRIN2, AKNA, AKNAD1, AKR1A1, AKR1B1, AKR1D1, AKR1E2, AKR7A2, AKR7L, AKT1, AKT1S1, AKT2, AKT3, AKTIP, AL008635.1, AL008638.3, AL020996.1, AL020997.2, AL021408.1, AL021578.1, AL021878.2,
AL022157.1, AL022315.1, AL022328.3, AL023584.1, AL023803.2, AL023806.1, AL023881.1, AL024474.2, AL031123.2, AL031289.1, AL031432.3, AL031665.2, AL031710.2, AL031848.1, AL031848.2, AL031985.3, AL034546.1, AL034548.1, AL035420.3, AL049569.1, AL049597.2, AL049775.2, AL049780.2, AL049796.1, AL050403.2,
AL078605.1, AL078645.1, AL080276.2, AL109614.1, AL109930.1, AL109945.1, AL109976.1, AL117332.1, AL117336.1, AL117378.2, AL118522.1, AL118558.3, AL121760.1, AL121796.1, AL121845.4, AL121885.1, AL121906.1, AL121944.1, AL121989.1, AL122125.1, AL132711.1, AL132712.1, AL132712.2, AL132857.1, AL133343.1,
AL133346.1, AL133467.4, AL133499.1, AL135818.1, AL135905.1, AL135934.1, AL135960.1, AL136131.3, AL136301.1, AL136309.4, AL136322.1, AL136376.1, AL136501.1, AL136531.1, AL136982.7, AL137009.1, AL137024.1, AL137026.1, AL137060.3, AL137796.1, AL137856.1, AL138760.1, AL138762.1, AL138767.1, AL138831.1,
AL138831.2, AL138921.2, AL138966.2, AL139035.1, AL139099.4, AL139130.1, AL139240.1, AL139246.5, AL139286.2, AL139288.1, AL139384.2, AL139412.1, AL139424.1, AL139807.1, AL157392.5, AL157394.1, AL157786.1, AL157813.1, AL157884.2, AL157888.1, AL157904.1, AL158071.4, AL158071.5, AL158151.3, AL158211.2,
AL158211.3, AL158832.1, AL158835.2, AL160006.1, AL160163.1, AL160291.1, AL160313.1, AL161640.1, AL161645.1, AL161669.3, AL161729.2, AL161756.1, AL161772.1, AL161785.3, AL161937.1, AL162231.2, AL162311.3, AL162497.1, AL162713.1, AL163974.1, AL352979.2, AL353593.1, AL353597.1, AL353633.1, AL353651.1,
AL353708.1, AL353708.3, AL353732.1, AL353771.1, AL353801.3, AL354892.1, AL355001.2, AL355075.3, AL355075.4, AL355297.2, AL355472.2, AL355482.1, AL355581.1, AL355803.1, AL356019.1, AL356309.2, AL356488.2, AL356489.1, AL356859.1, AL356966.1, AL357033.3, AL357054.4, AL357078.1, AL357314.1, AL357514.1,
AL357874.2, AL358473.1, AL358781.1, AL358933.1, AL359182.1, AL359258.2, AL359397.1, AL359502.1, AL359532.1, AL359636.1, AL359636.2, AL359643.2, AL359710.1, AL359711.2, AL359752.1, AL359878.1, AL359915.1, AL360012.1, AL360267.1, AL365273.1, AL365295.1, AL390816.1, AL390816.2, AL390862.1, AL390866.1,
AL390961.2, AL391069.3, AL391097.2, AL391261.2, AL391262.1, AL391704.1, AL391704.2, AL392046.1, AL392172.1, AL442128.2, AL445123.1, AL445223.1, AL445430.2, AL445490.1, AL445685.1, AL449423.1, AL450267.1, AL450344.3, AL450468.2, AL450992.1, AL512288.1, AL512506.1, AL512598.1, AL512604.3, AL512625.2,
AL513320.1, AL513478.2, AL513523.3, AL513523.4, AL583722.1, AL589765.6, AL590440.1, AL590483.1, AL590644.1, AL590666.1, AL590714.1, AL590730.1, AL590787.1, AL590822.2, AL591222.1, AL591742.2, AL591845.1, AL592071.1, AL592166.1, AL592435.2, AL592494.2, AL596094.1, AL603839.2, AL606468.1, AL627171.1,
AL645608.1, AL645608.2, AL645939.4, AL645941.1, AL645941.3, AL662844.4, AL663074.1, AL669970.2, AL691403.2, AL691432.2, AL731577.2, AL732314.4, AL732314.6, AL807740.1, ALAD, ALAS1, ALCAM, ALDH16A1, ALDH18A1, ALDH1A1, ALDH1A2, ALDH1B1, ALDH1L1, ALDH3A1, ALDH3A2,
ALDH3B1, ALDH3B2, ALDH4A1, ALDH5A1, ALDH9A1, ALDOA, ALG1, ALG10, ALG10B, ALG11, ALG12, ALG13, ALG14, ALG1L2, ALG1L9P, ALG2, ALG3, ALG5, ALG8, ALG9, ALK, ALKAL1, ALKBH2, ALKBH3, ALKBH3-AS1,
ALKBH4, ALKBH5, ALKBH7, ALMS1, ALOX12B, ALOX15, ALOX15P2, ALOX5AP, ALPK2, ALS2, ALYREF, AMACR, AMANZI, AMD1, AMDHD1, AMER1, AMFR, AMIGO1, AMIGO2, AMIGO3, AMMECR1, AMN, AMN1, AMN1-AS1, AMOT,
AMOTL2, AMPD2, AMPD3, AMZ2, AMZ2P1, ANAPC1, ANAPC11, ANAPC13, ANAPC15, ANAPC16, ANAPC5, ANGEL1, ANGPT1, ANGPT2, ANGPT4, ANGPTL1, ANGPTL2, ANHX, ANK2, ANK3, ANKAR, ANKFY1, ANKH, ANKHD1, ANKHD1-DT,
ANKHD1-EIF4EBP3, ANKIB1, ANKK1, ANKLE1, ANKLE2, ANKMY1, ANKMY2, ANKRD10, ANKRD11, ANKRD11-AS2, ANKRD11-AS3, ANKRD12, ANKRD13A, ANKRD13B, ANKRD13C, ANKRD13C-DT, ANKRD13D, ANKRD16, ANKRD17, ANKRD17-DT, ANKRD18B, ANKRD18FP, ANKRD19P, ANKRD20A11P, ANKRD22,
ANKRD23, ANKRD24, ANKRD26, ANKRD26P4, ANKRD27, ANKRD28, ANKRD29, ANKRD33B, ANKRD34A, ANKRD35, ANKRD36, ANKRD36B, ANKRD36C, ANKRD37, ANKRD39, ANKRD40, ANKRD42, ANKRD42-DT, ANKRD44, ANKRD46, ANKRD50, ANKRD52, ANKRD53, ANKRD54, ANKRD55,
ANKRD55-AS1, ANKRD6, ANKRD60, ANKRD62, ANKRD63, ANKRD9, ANKS1A, ANKS1B, ANKS3, ANKS6, ANKUB1, ANKZF1, ANLN, ANO1, ANO10, ANO3, ANO4, ANO6, ANO7, ANO8, ANO9, ANP32A, ANP32B, ANP32E, ANPEP,
ANTKMT, ANTXR2, ANXA11, ANXA2, ANXA2R, ANXA2R-AS1, ANXA3, ANXA4, ANXA5, ANXA6, ANXA7, ANXA9, AOAH, AOPEP, AOX2P, AP000235.1, AP000347.2, AP000350.5, AP000640.1, AP000692.2, AP000697.1, AP000769.2, AP000781.1, AP000864.1, AP000894.3,
AP000894.4, AP000911.1, AP000936.1, AP001020.1, AP001025.1, AP001046.1, AP001062.2, AP001063.1, AP001099.1, AP001107.2, AP001160.3, AP001178.1, AP001189.4, AP001189.5, AP001267.1, AP001267.4, AP001269.4, AP001363.2, AP001412.1, AP001432.1, AP001437.1, AP001453.1, AP001469.3, AP001476.1, AP001486.2,
AP001596.1, AP001619.1, AP001625.2, AP001972.1, AP001972.4, AP002433.1, AP002478.2, AP002770.1, AP002815.1, AP002856.3, AP003119.1, AP003119.3, AP003123.1, AP003419.2, AP003498.1, AP003500.1, AP003718.1, AP003785.1, AP004609.3, AP005131.4, AP005264.1, AP005264.3, AP005264.4, AP005273.1, AP005329.3,
AP005432.2, AP005482.2, AP005482.3, AP006219.1, AP006287.2, AP006545.1, AP007216.2, AP1AR, AP1B1, AP1G1, AP1M1, AP1S2, AP1S3, AP2A1, AP2A2, AP2B1, AP2M1, AP2S1, AP3B1, AP3B2, AP3D1, AP3M1, AP3M2, AP3S1, AP3S2,
AP4B1, AP4E1, AP4M1, AP4S1, AP5B1, AP5M1, AP5S1, AP5Z1, APBA1, APBA2, APBB1, APBB1IP, APBB2, APBB3, APC, APC2, APCDD1, APEH, APEX1, APH1A, APH1B, API5, APIP, APLF, APLN,
APMAP, APOB, APOBEC3A, APOBEC3B, APOBEC3G, APOBEC3H, APOBR, APOC2, APOC3, APOD, APOL2, APOL4, APOLD1, APOM, APOO, APOOL, APP, APP-DT, APPL1, APPL2, APRT, APTR, APTX, AQP11, AQP3,
AQR, AR, ARAP1, ARAP2, ARAP2-AS1, ARAP3, ARB2A, ARC, ARF1, ARF3, ARF4, ARFGAP1, ARFGAP2, ARFGAP3, ARFGEF1, ARFGEF1-DT, ARFGEF2, ARFGEF3, ARFIP1, ARFRP1, ARGLU1, ARHGAP1, ARHGAP10, ARHGAP12, ARHGAP15,
ARHGAP17, ARHGAP19, ARHGAP19-SLIT1, ARHGAP20, ARHGAP21, ARHGAP22, ARHGAP23, ARHGAP24, ARHGAP25, ARHGAP26, ARHGAP27, ARHGAP27P1-BPTFP1-KPNA2P3, ARHGAP29, ARHGAP29-AS1, ARHGAP30, ARHGAP31, ARHGAP31-AS1, ARHGAP33, ARHGAP35, ARHGAP39, ARHGAP4, ARHGAP40, ARHGAP42, ARHGAP44, ARHGAP45,
ARHGAP5, ARHGAP6, ARHGAP9, ARHGDIA, ARHGDIB, ARHGDIG, ARHGEF1, ARHGEF10, ARHGEF11, ARHGEF12, ARHGEF16, ARHGEF17, ARHGEF17-AS1, ARHGEF18, ARHGEF19, ARHGEF19-AS1, ARHGEF2, ARHGEF25, ARHGEF26-AS1, ARHGEF28, ARHGEF3, ARHGEF33, ARHGEF37, ARHGEF38, ARHGEF38-IT1,
ARHGEF39, ARHGEF4, ARHGEF40, ARHGEF6, ARHGEF7, ARHGEF7-AS2, ARHGEF9, ARID1A, ARID1B, ARID2, ARID3A, ARID3B, ARID3C, ARID4A, ARID4B, ARID5A, ARID5B, ARIH1, ARIH2, ARIH2OS, ARK2C, ARK2N, ARL1, ARL13B, ARL14EP,
ARL14EPL, ARL15, ARL2, ARL2-SNX15, ARL2BP, ARL3, ARL4A, ARL4C, ARL4D, ARL5A, ARL5B, ARL5C, ARL6IP1, ARL6IP4, ARL6IP5, ARL6IP6, ARL8B, ARMC2, ARMC5, ARMC6, ARMC7, ARMC8, ARMC9, ARMCX1, ARMCX4,
ARMCX5, ARMCX5-GPRASP2, ARMH1, ARMH3, ARMH4, ARNT, ARNT2, ARPC1A, ARPC1B, ARPC2, ARPC4, ARPC4-TTLL3, ARPC5, ARPC5L, ARPP19, ARPP21, ARRB1, ARRB2, ARRDC1, ARRDC1-AS1, ARRDC2, ARRDC3, ARRDC3-AS1, ARRDC4, ARSA,
ARSB, ARSG, ARSK, ART1, ART3, ART5, ARV1, ARVCF, ARX, ASAH1, ASAP1, ASAP2, ASAP3, ASB1, ASB10, ASB16, ASB16-AS1, ASB17, ASB18, ASB2, ASB5, ASB7, ASB8, ASCC1, ASCC2,
ASF1A, ASF1B, ASGR1, ASGR2, ASH1L, ASH2L, ASIC1, ASIC3, ASIC4, ASIP, ASL, ASMER1, ASNS, ASNSD1, ASPA, ASPDH, ASPH, ASPHD2, ASPNAT, ASPSCR1, ASRGL1, ASS1, ASS1P1, ASTE1, ASTN2,
ASXL1, ASXL2, ASXL3, ATAD1, ATAD2, ATAD2B, ATAD3B, ATAT1, ATE1, ATF1, ATF2, ATF3, ATF4, ATF5, ATF6, ATF6-DT, ATF7-NPFF, ATF7IP, ATF7IP2, ATG10, ATG101, ATG12, ATG13, ATG14, ATG16L1,
ATG16L2, ATG2B, ATG3, ATG4A, ATG4B, ATG4C, ATG4D, ATG5, ATG7, ATG9A, ATG9B, ATIC, ATL1, ATL2, ATM, ATMIN, ATN1, ATOH8, ATOSA, ATOSB, ATOX1, ATP10A, ATP10D, ATP11A, ATP11B,
ATP11C, ATP12A, ATP13A1, ATP13A2, ATP13A3, ATP13A4, ATP1A1, ATP1A1-AS1, ATP1B1, ATP1B2, ATP1B3, ATP23, ATP2A1, ATP2A2, ATP2A3, ATP2B1, ATP2B1-AS1, ATP2B2, ATP2B3, ATP2B4, ATP2C1, ATP4A, ATP5F1B, ATP5F1C, ATP5F1D,
ATP5F1E, ATP5IF1, ATP5MC2, ATP5MG, ATP5MJ, ATP5MK, ATP5PD, ATP5PDP2, ATP6AP1, ATP6AP1-DT, ATP6V0A1, ATP6V0B, ATP6V0C, ATP6V0CP3, ATP6V0D1, ATP6V0D1-DT, ATP6V0D2, ATP6V0E1, ATP6V0E1P1, ATP6V0E2, ATP6V0E2-AS1, ATP6V1A, ATP6V1B1, ATP6V1B1-AS1, ATP6V1B2,
ATP6V1C2, ATP6V1D, ATP6V1E2, ATP6V1G2, ATP6V1G2-DDX39B, ATP7A, ATP7B, ATP8A1, ATP8B1-AS1, ATP8B2, ATP8B4, ATP9B, ATPAF1, ATPSCKMT, ATR, ATRAID, ATRN, ATRX, ATXN1, ATXN10, ATXN1L, ATXN2, ATXN2-AS, ATXN2L, ATXN7,
ATXN7L1, ATXN7L2, ATXN7L3, ATXN7L3B, AUH, AUP1, AURKA, AURKB, AUTS2, AVEN, AVIL, AVPI1, AVPR1A, AVPR1B, AVPR1B-DT, AXDND1, AXIN1, AXL, AZI2, AZIN1, AZIN2, AZU1, B2M, B3GALNT1, B3GALNT2,
B3GALT4, B3GALT6, B3GALT9, B3GLCT, B3GNT2, B3GNT4, B3GNT5, B4GALNT1, B4GALNT2, B4GALT1, B4GALT2, B4GALT5, B4GALT6, B4GALT7, B4GAT1, B4GAT1-DT, B9D1, B9D2, BAALC, BABAM1, BACC1, BACE1, BACE2, BACH2, BAG1,
BAG3, BAG4, BAG5, BAG6, BAHCC1, BAHD1, BAIAP2, BAIAP2-DT, BAIAP2L2, BAIAP3, BALR6, BAMBI, BANF1, BANK1, BANP, BAP1, BARD1, BARHL1, BARHL2, BARX1-DT, BARX2, BATF, BATF3, BAX, BAZ1A,
BAZ1A-AS1, BAZ1B, BAZ2A, BAZ2B, BBC3, BBIP1, BBLN, BBOF1, BBS10, BBS2, BBS4, BBX, BCAN-AS2, BCAP29, BCAP31, BCAR1, BCAR3, BCAS2, BCAS3, BCAS4, BCAT1, BCAT2, BCDIN3D, BCDIN3D-AS1, BCKDHA,
BCKDHB, BCKDK, BCL11A, BCL11B, BCL2, BCL2L1, BCL2L11, BCL2L12, BCL2L13, BCL3, BCL6, BCL6B, BCL7A, BCL7B, BCL7C, BCL9, BCL9L, BCLAF1, BCO2, BCOR, BCORL1, BCR, BCRP2, BCRP3, BCRP8,
BCS1L, BDH1, BDKRB1, BDKRB2, BDNF, BDNF-AS, BEAN1, BECN1, BEGAIN, BEND3, BEND4, BEND6, BEST3, BET1, BET1L, BFAR, BFSP1, BFSP2, BGLAP, BHLHA15, BHLHE40, BHLHE40-AS1, BICD1, BICD2, BICDL1,
BICRA, BICRAL, BID, BIK, BIN1, BIN2, BIN3, BIRC2, BIRC3, BIRC6, BISPR, BIVM, BIVM-ERCC5, BLCAP, BLK, BLM, BLMH, BLNK, BLOC1S2, BLOC1S3, BLOC1S5, BLOC1S6, BLTP3A, BLVRB, BLZF1,
BMAL1, BMAL2, BMF, BMI1, BMP1, BMP2K, BMP2K-DT, BMP3, BMP6, BMP8A, BMP8B, BMPR1A, BMPR2, BMS1, BMS1P4, BMS1P4-AGAP5, BNC1, BNC2, BNIP3, BNIP3L, BNIPL, BOC, BOD1, BOD1L1, BOLA1,
BOLA3, BOLA3-DT, BOP1, BORA, BORCS5, BORCS8, BPHL, BPI, BPNT1, BPNT2, BPTF, BRAF, BRAP, BRAT1, BRCA1, BRCA2, BRCC3, BRD1, BRD10, BRD2, BRD3, BRD4, BRD8, BRD9, BRF1,
BRF2, BRI3, BRINP2, BRIP1, BRIX1, BRMS1, BROX, BRPF1, BRPF3, BRSK2, BRWD1, BSCL2, BSG, BSN-DT, BST1, BST2, BTAF1, BTBD1, BTBD19, BTBD2, BTBD3, BTBD6, BTBD9, BTD, BTF3,
BTG1, BTG2, BTG2-DT, BTG3, BTG3-AS1, BTG4, BTLA, BTN2A3P, BTNL12P, BTNL9, BTRC, BUB1, BUB1B, BUD13, BUD13-DT, BUD31, BX284668.6, BX323046.1, BX470209.2, BX539320.1, BYSL, BZW1, BZW1-AS1, BZW2, C10orf105,
C10orf113, C10orf143, C10orf53, C10orf88B, C11orf21, C11orf24, C11orf68, C11orf71, C11orf86, C11orf91, C11orf96, C11orf97, C11orf98, C12orf42, C12orf42-AS1, C12orf56, C12orf60, C12orf74, C12orf75, C12orf75-AS1, C12orf76, C14orf132, C14orf39, C14orf93, C15orf40,
C15orf61, C15orf62, C16orf54, C16orf86, C16orf95, C16orf95-DT, C17orf100, C17orf113, C17orf114, C17orf58, C17orf67, C17orf75, C18orf15, C18orf32, C18orf54, C19orf38, C19orf47, C19orf81, C1D, C1GALT1, C1GALT1C1, C1GALT1C1L, C1orf105, C1orf122, C1orf141,
C1orf159, C1orf167, C1orf174, C1orf21, C1orf21-DT, C1orf220, C1orf35, C1orf50, C1orf53, C1orf74, C1orf87, C1QBP, C1QL3, C1QTNF6, C1QTNF7, C1QTNF9, C1QTNF9B, C1R, C1S, C2, C20orf141, C20orf203, C21orf58, C21orf91, C22orf23,
C22orf46P, C2CD2L, C2CD3, C2CD4C, C2CD5, C2orf15, C2orf42, C2orf68, C2orf69, C2orf76, C2orf92, C3, C3orf18, C3orf38, C3orf62, C3orf80, C3orf86P, C4orf17, C4orf33, C4orf36, C4orf46, C5, C5AR1, C5AR2, C5orf22,
C5orf24, C5orf34, C5orf63, C6orf120, C6orf141, C6orf163, C6orf47, C6orf52, C6orf62, C6orf89, C7orf25, C7orf57, C8G, C8orf33, C8orf44, C8orf58, C8orf82, C8orf88, C9, C9orf163, C9orf40, C9orf43, C9orf72, C9orf78, C9orf78P2,
CA10, CA11, CA12, CA13, CA5B, CA5BP1, CA8, CAAP1, CAB39, CAB39L, CABIN1, CABLES1, CACFD1, CACNA1A, CACNA1D, CACNA1F, CACNA1G, CACNA1H, CACNA2D3, CACNA2D4, CACNB1, CACNB3, CACNB4, CACNG2, CACTIN-AS1,
CACUL1, CACYBP, CAD, CADM1, CADM2, CADPS2, CAGE1, CALB2, CALCOCO2, CALD1, CALHM1, CALM1, CALM3, CALML4, CALN1, CALR, CALU, CALY, CAMK1, CAMK1D, CAMK2B, CAMK2D, CAMK2G, CAMK4, CAMKK1,
CAMKK2, CAMKMT, CAMLG, CAMP, CAMSAP1, CAMSAP2, CAMSAP3, CAMTA1, CAMTA2, CAND1, CANT1, CANX, CAP1, CAP1P2, CAPG, CAPN1, CAPN1-AS1, CAPN10, CAPN10-DT, CAPN12, CAPN14, CAPN15, CAPN3, CAPN5, CAPN7,
CAPNS1, CAPRIN1, CAPRIN2, CAPS2, CAPZA1, CAPZA2, CAPZB, CARD10, CARD11, CARD16, CARD19, CARD8, CARHSP1, CARHSP1-DT, CARMIL1, CARMIL2, CARS1, CARS2, CASC11, CASC3, CASD1, CASK, CASKIN2, CASP1, CASP10,
CASP2, CASP3, CASP4, CASP7, CASP8, CASP8AP2, CASP9, CASQ1, CAST, CASTOR1, CASTOR3P, CASZ1, CAT, CATIP-AS1, CATSPER1, CATSPER2P1, CATSPERD, CATSPERG, CATSPERQ, CAV1, CAV2, CAVIN3, CBARP, CBFA2T2, CBFA2T3,
CBFB, CBL, CBLB, CBLL1, CBLL1-AS1, CBLN1, CBLN2, CBLN3, CBR1, CBR3, CBR3-AS1, CBX1, CBX2, CBX3, CBX3P2, CBX5, CBX6, CBX8, CC2D1B, CC2D2A, CC2D2B, CCAR1, CCAR2, CCDC102A, CCDC102B,
CCDC106, CCDC107, CCDC110, CCDC112, CCDC116, CCDC117, CCDC12, CCDC121, CCDC122, CCDC124, CCDC125, CCDC126, CCDC127, CCDC13, CCDC134, CCDC136, CCDC137, CCDC137P1, CCDC14, CCDC140, CCDC141, CCDC142, CCDC146, CCDC146-AS1, CCDC148,
CCDC149, CCDC15, CCDC150, CCDC150P1, CCDC159, CCDC169, CCDC169-SOHLH2, CCDC17, CCDC170, CCDC171, CCDC175, CCDC18, CCDC183, CCDC186, CCDC187, CCDC194, CCDC195, CCDC196, CCDC200, CCDC22, CCDC24, CCDC25, CCDC28A, CCDC28A-AS1, CCDC28B,
CCDC3, CCDC30, CCDC32, CCDC33, CCDC34, CCDC38, CCDC42, CCDC43, CCDC47, CCDC51, CCDC57, CCDC59, CCDC6, CCDC61, CCDC62, CCDC63, CCDC66, CCDC68, CCDC69, CCDC7, CCDC71, CCDC73, CCDC77, CCDC78, CCDC82,
CCDC83, CCDC85A, CCDC85C, CCDC86, CCDC87, CCDC88A, CCDC88B, CCDC88C, CCDC88C-DT, CCDC9, CCDC91, CCDC92, CCDC92B, CCDC97, CCER1, CCL1, CCL22, CCL24, CCL26, CCL28, CCL3, CCL3L3, CCL4, CCL4L2, CCL5,
CCM2, CCN1, CCN2, CCN5, CCNA1, CCNA2, CCNB1, CCNB2, CCNB3, CCNC, CCND1, CCND2, CCND3, CCNDBP1, CCNE2, CCNF, CCNG2, CCNH, CCNI, CCNI2, CCNK, CCNL1, CCNL2, CCNT1, CCNT2,
CCNY, CCNYL1, CCP110, CCPG1, CCR1, CCR10, CCR5, CCR5AS, CCR6, CCR7, CCRL2, CCS, CCSAP, CCSER2, CCT2, CCT3, CCT4, CCT5, CCT6A, CCT6B, CCT6P1, CCT6P3, CCT7, CCT8, CCZ1,
CCZ1B, CCZ1P1, CD109, CD109-AS1, CD151, CD163L1, CD164, CD164L2, CD180, CD19, CD22, CD24, CD244, CD27, CD27-AS1, CD274, CD276, CD28, CD2AP, CD2BP2, CD300C, CD300LD, CD300LF, CD302, CD320,
CD33, CD34, CD37, CD3E, CD40, CD44, CD47, CD48, CD53, CD55, CD58, CD6, CD63, CD63-AS1, CD68, CD69, CD72, CD79B, CD80, CD81, CD82, CD82-AS1, CD83, CD84, CD86,
CD8A, CD9, CD99, CD99P1, CDAN1, CDC14A, CDC14B, CDC16, CDC20, CDC20-DT, CDC20B, CDC25B, CDC25C, CDC27, CDC37, CDC37L1, CDC37L1-DT, CDC40, CDC42, CDC42BPA, CDC42BPB, CDC42BPG, CDC42EP1, CDC42EP2, CDC42EP4

Factor: FOXO1 (forkhead box O1)
